GO term: dolichyl-diphosphooligosaccharide-protein glycotransferase activity
Species: Rattus norvegicus
Database: Gene Ontology annotations
Description: Catalysis of the reaction: dolichyl diphosphooligosaccharide + protein L-asparagine = dolichyl diphosphate + a glycoprotein with the oligosaccharide chain attached by glycosylamine linkage to protein L-asparagine.
Identifier: GO:0004579
Synonyms: asparagine N-glycosyltransferase activity; dolichyl-diphosphooligosaccharide-protein glycosyltransferase activity; dolichyl-diphosphooligosaccharide:protein-L-asparagine oligopolysaccharidotransferase activity; dolichyldiphosphooligosaccharide-protein glycosyltransferase activity; dolichyldiphosphooligosaccharide-protein oligosaccharyltransferase activity; dolichyldiphosphoryloligosaccharide-protein oligosaccharyltransferase activity
Parent terms: is a oligosaccharyl transferase activity
Aspect: molecular function
Evidence codes: IBA biological aspect of ancestor; IEA electronic annotation; ISO sequence orthology; ISS sequence or structural similarity

Genes annotated directly (2):
- Stt3a (STT3 oligosaccharyltransferase complex catalytic subunit A): enables, IEA; ISS; ISO
- Stt3b (STT3 oligosaccharyltransferase complex catalytic subunit B): enables, IEA; ISS; IBA; ISO
